proteasome core complex
Homo sapiens, Harmonizome dataset GO Cellular Component Annotations 2015

A multisubunit barrel shaped endoprotease complex, which is the core of the proteasome complex. (Gene Ontology, GO_0005839)

Link: http://amigo.geneontology.org/amigo/term/GO:0005839
Set type: cellular component

Genes (19):
PSMA1, PSMA7, PSMA4, PSMA6, PSMB3, PSMB5, PSMB6, PSMB7, PSMB1, PSMB9, PSMF1, PSMB4, PSMB2, PSMA5, PSMB8, PSMA3, PSMB11, PSMB10, PSMA2
